regulation of cell communication
Xenopus laevis, Gene Ontology annotations

Any process that modulates the frequency, rate or extent of cell communication. Cell communication is the process that mediates interactions between a cell and its surroundings. Encompasses interactions such as signaling or attachment between one cell and another cell, between a cell and an extracellular matrix, or between a cell and any other aspect of its environment.

Identifier: GO:0010646
Parent terms: is a regulation of cellular process
Regulates: regulates cell communication
Child terms with annotated genes: regulation of signal transduction (587); positive regulation of cell communication (206); negative regulation of cell communication (211); regulation of hormone secretion (12); regulation of transmission of nerve impulse (2); regulation of Wnt protein secretion (3); regulation of trans-synaptic signaling (14)
Aspect: biological process
Further genes annotated only to more specific terms: 613
Evidence codes: IEA electronic annotation

Genes annotated directly: acts upstream of or within, IEA (14):
bmp4.L, bmp4.S, gsg1.L, hip1.L, itsn1.L, nedd4.L, nedd4.S, neurl1.L, neurl1.S, plk2.L, plk2.S, plk3.L, plk3.S, rptor.L
